# Beta cell(β cell), Pancreas

Organism: Mus musculus
Source: CellMarker 2.0
Tissue: Pancreas
Condition: normal

Marker genes (10):
- Foxo1 (forkhead box O1): experiment (PMID 32739864)
- Ins1 (insulin I): experiment (PMID 34478642)
- Ins2 (insulin II): experiment (PMID 32410729)
- Mafa (MAF bZIP transcription factor A): experiment (PMID 32739864)
- Neurog3 (neurogenin 3): experiment (PMID 25101835)
- Nkx6-1 (NK6 homeobox 1): experiment (PMID 32739864, 34478642)
- Pax6 (paired box 6): experiment (PMID 32739864)
- Pdx1 (pancreatic and duodenal homeobox 1): experiment (PMID 25101835, 32739864)
- Slc2a2 (solute carrier family 2 (facilitated glucose transporter), member 2): experiment (PMID 25101835)
- Ucn3 (urocortin 3): experiment (PMID 34478642)

Cell Ontology: CL:0000169
Papers: Islet remodeling in female mice with spontaneous autoimmune and streptozotocin-induced diabetes. PloS one 2014 (PMID 25101835) | Identification of novel, clinically correlated autoantigens in the monogenic autoimmune syndrome APS1 by proteome-wide PhIP-Seq. eLife 2020 (PMID 32410729) | A surrogate of Roux-en-Y gastric bypass (the enterogastro anastomosis surgery) regulates multiple beta-cell pathways during resolution of diabetes in ob/ob mice. EBioMedicine 2020 (PMID 32739864) | Ductal Ngn3-expressing progenitors contribute to adult β cell neogenesis in the pancreas. Cell stem cell 2021 (PMID 34478642)
